Gene list: PMC11089157__F4
Species: Homo sapiens
Database: Harmonizome dataset PFOCR Pathway Figure Associations 2024
Description: Post-translational regulation of FOXK2 (Pathway Figure Optical Character Recognition, )
Study: PMC11089157
Link: https://pfocr.wikipathways.org/figures/PMC11089157__F4.html
Set type: pathway
Association: protein-pathway associations extracted from figures in published literature
Measurement: association by literature curation

Genes (8):
ATM, CAD, FOXK2, FOXO3, MTOR, PIAS4, PRPS1, SIRT1
